Organism: Homo sapiens
Source: Enrichr library Rare Diseases AutoRIF Gene Lists
Set type: genes associated with a disease
Resource: https://amp.pharm.mssm.edu/geneshot/

Genes (14):
- PIP (prolactin induced protein)
- SALL4 (spalt like transcription factor 4)
- C5 (complement C5)
- IKZF3 (IKAROS family zinc finger 3)
- TBX5 (T-box transcription factor 5)
- TPO (thyroid peroxidase)
- CRBN (cereblon)
- CD4 (CD4 molecule)
- ZFP91 (ZFP91 zinc finger protein, atypical E3 ubiquitin ligase)
- UBC (ubiquitin C)
- IKZF1 (IKAROS family zinc finger 1)
- SCD (stearoyl-CoA desaturase)
- ACE (angiotensin I converting enzyme)
- FAS (Fas cell surface death receptor)

Gene set: Fetal thalidomide syndrome
